# negative regulation of autophagy

Organism: Canis lupus familiaris
Source: Gene Ontology annotations
Aspect: biological process
Evidence codes: IBA biological aspect of ancestor; IEA electronic annotation; ISS sequence or structural similarity

Any process that stops, prevents, or reduces the frequency, rate or extent of autophagy. Autophagy is the process in which cells digest parts of their own cytoplasm.

Genes annotated directly (2):
- LEP (leptin): involved in, IEA; ISS
- BCL2 (BCL2 apoptosis regulator): involved in, IEA; ISS

Genes annotated directly: involved in, IEA (21):
KLHL22, ERFE, STAT3, EIF4G1, IL10RA, RASIP1, MCL1, RPTOR, DAP, MTOR, TRIM27, WDR6, EP300, NUPR1, FOXK2, LEPR, KDM4A, FOXK1, WNK1, CPTP, TRIM25

Genes annotated directly: involved in, IBA; IEA (8):
A0A8I3P1P7, BMF, DAPL1, MTMR9, RRAGA, RRAGB, RRAGC, RRAGD

Further genes annotated to more specific terms (24):
CLEC16A, CTSA, EGFR, FBXL4, FEZ2, HDAC6, LRRK2, LZTS1, MTM1, PHF23, PINK1, PPTC7, QSOX1, RUBCN, SCFD1, SMCR8, SNCA, SNRNP70, TMEM39A, TSPO, UBQLN4, USP30, USP36, VPS13C

Identifier: GO:0010507
Parent terms: is a negative regulation of catabolic process; is a regulation of autophagy
Regulates: negatively regulates autophagy
Child terms with annotated genes: negative regulation of macroautophagy (23); negative regulation of autophagy of mitochondrion (6); negative regulation of chaperone-mediated autophagy (3)
